# SOX3 (SRY-box transcription factor 3)

Organism: Homo sapiens
Source: ChEA3 tissue library, endocrine glands
Content: genes co-expressed with the factor in samples of this tissue

Co-expressed genes (300):
APOA5 SOX21 ROPN1 BPIFA4P HNRNPCL3 AC067940.1 SETP3 GTF2F2P2 CYCSP26 AC003002.4 OR10AE3P RP11-554D15.2 BCRP8 TMPRSS5 ZNRF2P3 SAXO1 HNRNPCL4 GNAT2 CRCT1 AC026954.6 LRRC53 CH17-124M20.1 AC011295.1 LONRF2P2 SUPT20HL1
ANKRD34C TLK1P1 PITX2 RP11-720N19.1 FAM74A3 TGM7 MYADML2 OR2K2 H2AC10P RP11-54F2.1 DIPK1C HRCT1 PPDPFL TRAV10 RP11-259G18.1 FCF1P1 TMPRSS11E PXT1 AL022578.1 SGCG DEFA4 RP11-475E11.9 KLF1 CLCA1 RP11-382B18.3
RP11-311D14.1 AC005077.8 ZNF324B TRBV10-3 RP4-614C10.1 MAB21L1 FXYD3 PMS2P7 RP11-797J4.1 FBXO39 CERS3 RP11-336N8.3 SOX2 RP11-343C2.10 BTBD10P2 FOXA1 APOA4 TREHP1 RP11-573M3.3 HDC KRT6B RP11-90E9.1 CAPNS2 KLHL38 RBM14-RBM4
HSD11B1 RPL12P2 SMR3B CLC BNIP3P39 ANKRD34A CTD-2006C1.13 HOXA13 RP4-791K14.2 TRIM80P ADRB2 LNP1 FXYD1 HMGB3P22 H3-7 RFESD AC003002.6 TNMD GSC MYPN H3C6 RP11-211G3.2 RNF39 TULP1 C12orf42
SUMO2P17 TRAV26-2 CTD-3222D19.2 ENPP7P2 U91328.2 H2BC20P VN1R83P TRAV4 RPS6P7 LRRC14B SOX10 SMPX RP11-540D14.8 PACSIN1 CDC42P1 PCDHB6 UCP3 AC092570.3 ANKRD36BP1 SLC26A3 C2CD4B AC008694.3 PCARE CTD-2224J9.8 NKX2-3
SPRR3 FP325317.1 PMS2P2 ADGRF3 MTCO1P48 ABRA AC008268.2 AC004076.9 PMS2CL RP11-3K24.3 RAB4B-EGLN2 AL590762.11 LIN28AP1 LOC100421166 ASB2 CIMAP1A RP11-195F19.5 SDR16C5 RP11-578F21.1 SEPTIN7P9 PAX7 CH17-270A2.2 ADRB1 UBTFL8 SLU7
NANOGNBP2 WNT2 RTL1 CAV3 NPM1P24 ZBED8 RTL3 AC099535.4 NPPC ITPRID1 ASPN DNAJB4 CSF3 WRAP53 CTD-2554C21.1 TRIM13 ANKRD2 ZGPAT PRPF3 CACNG1 AC069368.3 BEST3 PMS2P1 H3C11 C6orf52
SDR42E2 CRYBB3 HES1 ELF5 SALL4P7 TFAP2B PKDREJ ABCB5 NTF4 RP11-383G6.4 MFSD8 PACSIN3 H2AC12 H2BC16P PON3 MAGED4 RP11-268I9.1 CHRNG HELQ SMTNL2 DBP ING1 C19orf81 H4C16 APOBEC2
ZC3H11B NAP1L1P2 SLC39A2 ATF1 CCT6B RP11-723O4.6 ADCYAP1 PDE4D CTC-441N14.4 CLDND2 CDH15 TRAF6 RPS2P45 ZNF8-ERVK3-1 SNHG33 EGFLAM RP11-210N13.1 MUC7 CEP83 NPM1P14 CCR10 TUBA5P ANKRD35 EIF1AX ZIC4
ARHGAP11B KERA RP11-763B22.7 HSD3BP5 PUS1 SLC10A1 F2 CAPN6 ALDOB H2BC7 AL358113.1 MESTP1 TMEM69 ZNF474 HCRTR1 MFRP MLIP RPL32P3 TBC1D23 CCNK HNRNPA1P69 TLE4 H2BC21 MYOZ2 METTL1
ICOS USP43 ASB5 CHEK2P2 PI16 RP11-849F2.7 EAPP TCF15 POU5F1P3 LMOD2 AC000078.5 RP3-472M2.2 TRAT1 ITM2A MFAP5 WBP1 ZNF586 CILP CTB-52I2.4 OR13E1P IL32 RBAK-RBAKDN EEF1A1P2 PRMT1P1 CLDN8
DNAJB12 RBFOX1 PPP1R3D AKR7A3 AC018755.18 HEY1 H2BC15 FCGR2A GJA1P1 ANGPTL7 HNRNPA1P27 OLFM4 CNOT4 PPM1B RP11-864I4.1 GPR87 ZNF610 ZNF181 PROCA1 C12orf57 TMEM253 H2BC6 BMP4 AD000671.6 TEX22
